Organism: Homo sapiens
Source: Harmonizome dataset DisGeNET Gene-Disease Associations
Set type: disease
Association: gene-disease associations curated from genetic association studies
Measurement: genetic association by data aggregation from genome-wide association and other genetic association studies

Genes (7):
HMGB1, IL22, IL21, CD44, SMUG1, SRGN, ATN1

Set: Chondritis
Link: https://www.disgenet.org/browser/0/1/0/C0008439
